# RNA polymerase II transcription regulatory region sequence-specific DNA binding

Organism: Candida albicans SC5314
Source: Gene Ontology annotations
Aspect: molecular function
Evidence codes: IBA biological aspect of ancestor

Binding to a specific sequence of DNA that is part of a regulatory region that controls the transcription of a gene or cistron by RNA polymerase II.

Genes annotated directly: enables, IBA (8):
- CAALFM_CR02430CA (uncharacterized protein)
- CWT1 (Cwt1p)
- GRF10 (Grf10p)
- MET28 (Met28p)
- MET4 (Met4p)
- PHO4 (phosphate-sensing transcription factor)
- ZCF11 (Zcf11p)
- ZCF23 (Zcf23p)

Further genes annotated to more specific terms (62):
CAALFM_C306150WA, SWI4, SFL1, STP2, TYE7, ADR1, MIG2, MED8, ACE2, HAP5, HMS1, RFX1, HAP31, HAP3, MET32, GCN4, HCM1, MIG1, BAS1, TCC1, MCM1, MAC1, ZMS1, NRG1, CAALFM_C205640WA,
OFI1, SSN6, BCR1, CAALFM_C504410CA, CTA8, PZF1, CAALFM_CR02510WA, RTG3, SKN7, FKH2, SFU1, TRY5, CRZ1, YOX1, TEC1, CAALFM_C207370WA, CSR1, ZCF8, MRR2, ZNC1, RFG1, TAC1, RLM1, ZCF14, SWI6,
HOT1, CUP9, CUP2, SKO1, GLN3, CPH2, GZF3, CAP1, GAT1, RCA1, SFL2, CAALFM_C111690WA

Identifier: GO:0000977
Parent terms: is a transcription cis-regulatory region binding
Child terms with annotated genes: RNA polymerase II cis-regulatory region sequence-specific DNA binding (62)
